# phosphoglycerate mutase activity

Organism: Gallus gallus
Source: Gene Ontology annotations
Aspect: molecular function
Evidence codes: IBA biological aspect of ancestor; IEA electronic annotation; ISS sequence or structural similarity; TAS traceable author statement

Catalysis of the reaction: (2R)-2-phosphoglycerate = (2R)-3-phosphoglycerate.

Genes annotated directly (2):
- PGAM1 (phosphoglycerate mutase 1): enables, TAS; IEA; IBA; ISS
- BPGM (bisphosphoglycerate mutase): enables, IEA

Identifier: GO:0004619
Synonyms: PGM
Parent terms: is a intramolecular phosphotransferase activity
